Iloprost
Homo sapiens, Harmonizome dataset DrugBank Drug Targets

Link: http://www.drugbank.ca/drugs/DB01088
Set type: drug
Association: protein-drug associations by manual literature curation
Measurement: association by literature curation

Genes (10):
SLCO2B1, SLCO2A1, PDE4A, PLAT, PTGIR, PTGER1, PDE4D, PDE4B, SLCO3A1, PDE4C
